Organism: Homo sapiens
Source: Human Protein Atlas

Genes (157):
ACADM, ADIPOR1, AIF1L, ANGPTL4, ANKRD37, ANXA11, ANXA9, AP4B1, ARF6, ARHGAP40, ARK2N, ARLN, ASCC2, ASPG, B3GNT3, B3GNT8, BAIAP2L2, BLVRB, C15orf62, C3orf80, C8orf76, CAPN14, CCDC127, CCNG2, CFAP20DC,
CIMAP2, CLK3, CNFN, CNN3, COMMD5, CPA4, CRCT1, CST6, CSTF2, CYSRT1, DEAF1, DEFB4B, DHX35, ECM1, EDN2, EIF4A2, EIF4EBP2, ELF3, EMP1, EPS8L1, ERO1A, FAM25A, FAM3D, FLG, FTH1,
FUT3, GALE, GCAT, GCHFR, GDPD3, GID8, GNA15, GOLPH3L, GPT2, GRPEL2, H1-0, H2AJ, H3C6, HCAR2, HMGA1, HOPX, HSBP1L1, IL12A, IL18, IL1RN, IL36RN, KLK12, KLK13, KLK6, KLK7,
KPRP, KRCC1, LCE3C, LYNX1-SLURP2, LYPD2, MAB21L4, MAL, MARCHF5, MBLAC1, MOSPD1, MRPS10, MYEOV, NAPRT, NCCRP1, NDFIP2, NDUFB11, NMRK1, PABPC1, PAX9, PDZK1IP1, PHF23, PHLDA1, PIM1, PMM1, POFUT4,
POLR1D, PPDPF, PPP1R3C, PPP1R3G, PRELID3B, PRKAB1, PRMT5, PRSS27, PSCA, PSMC6, PUSL1, RAB5IF, RAC1, RAET1L, RER1, RHOD, RLIG1, RNASE7, RNF223, S100A10, S100P, SACK1D, SAMD9, SEC24C, SF3B3,
SH3BGRL2, SH3GL1, SLC35C1, SMIM5, SNX16, SNX33, SPINK7, SPINK8, SPINT1, SPRR1B, SPRR3, SPRR5, SPSB3, SPTLC1, SREK1IP1, SRSF5, TAX1BP1, TMBIM1, TMEM40, TMEM59, TMPRSS11B, TPRG1, TPTEP2-CSNK1E, TREX2, TRIP10,
TTC22, UBC, UBL3, ULK3, UPP1, UPRT, YOD1

Gene class: Single cell expression cluster 84: Apical squamous epithelium - Cornification
